Organism: Drosophila melanogaster
Source: Alliance of Genome Resources curated wild-type expression

Genes expressed here (39):
- bnl (branchless): (third instar larval stage, in situ reporter) PMID:25065772
- bon (bonus): (third instar larval stage, in situ reporter)
- chk (chaski): (third instar larval stage, in situ reporter) PMID:29352169
- cold (coiled): (embryonic stage 16, in situ reporter) PMID:21423573
- cora (coracle): (third instar larval stage, immunohistochemistry) PMID:24951879
- crn (crooked neck): (embryonic stage 16, immunohistochemistry) PMID:17178401; (embryonic stage 17, immunohistochemistry) PMID:17178401
- CtsL1 (Cathepsin L1): (embryonic stage 13, RNA in situ) PMID:24553932; (embryonic stage 17, RNA in situ) PMID:24553932; 3 more
- e (ebony): (third instar larval stage, immunohistochemistry) PMID:17678856
- ebd1 (earthbound 1): (embryonic stage 16, immunohistochemistry) PMID:21399610; (embryonic stage, immunohistochemistry) PMID:21399610; 4 more
- Eip63E (Ecdysone-induced protein 63E): (embryonic stage, northern) PMID:8930898
- Fmr1 (Fragile X messenger ribonucleoprotein 1): (first instar larval stage, immunohistochemistry) PMID:22513101
- fzr (fizzy-related): (embryonic stage 15, in situ reporter) PMID:20890296; (third instar larval stage, in situ reporter) PMID:18430931
- gcm (glial cells missing): (embryonic stage, in situ reporter) PMID:25398939; (embryonic stage, RNA in situ) PMID:9356176
- GlcAT-P (Glucuronyltransferase P): (third instar larval stage, in situ reporter) PMID:22132223
- how (held out wings): (larval stage, in situ reporter) PMID:22461565; (embryonic stage, in situ reporter) PMID:22461565
- Ip6k (Inositol hexakisphosphate kinase): (third instar larval stage, in situ reporter)
- kirre (kin of irre): (embryonic stage 15, in situ reporter) PMID:9486795; (embryonic stage 13, in situ reporter) PMID:9486795; 6 more
- kune (kune-kune): (embryonic stage 14, immunohistochemistry) PMID:20407131; (embryonic stage 15, immunohistochemistry) PMID:20407131; 2 more
- loco (locomotion defects): (embryonic stage, in situ reporter) PMID:17178401; (third instar larval stage, in situ reporter) PMID:18430931
- mdlc (midlife crisis): (larval stage, immunohistochemistry) PMID:24026126
- Mmp2 (Matrix metalloproteinase 2): (embryonic stage 15, immunohistochemistry) PMID:18045838
- moody (moody): (embryonic stage 13, RNA in situ) PMID:14691551
- Nep4 (Neprilysin 4): (embryonic stage 15, RNA in situ) PMID:19880729; (embryonic stage 14, RNA in situ) PMID:19880729; 2 more
- Nrx-IV (Neurexin IV): (embryonic stage 16, RT-PCR) PMID:22461565; (embryonic stage, RT-PCR) PMID:22461565
- Optix (optix): (third instar larval stage, immunohistochemistry) PMID:25074684
- repo (reversed polarity): (embryonic stage 12, immunohistochemistry) PMID:7607085; (embryonic stage 11, immunohistochemistry) PMID:7607085; 15 more
- Roc2 (Regulator of cullins 2): (third instar larval stage, in situ reporter)
- schlank (schlank): (embryonic stage 14, immunohistochemistry) PMID:21907829; (embryonic stage 13, immunohistochemistry) PMID:21907829; 3 more
- Ser (Serrate): (third instar larval stage, in situ reporter) PMID:25065772
- shep (alan shepard): (third instar larval stage, immunohistochemistry) PMID:29158441
- shn (schnurri): (third instar larval stage, in situ reporter) PMID:36029115
- stumps (stumps): (embryonic stage, RNA in situ) PMID:9809073
- TBPH (TAR DNA-binding protein-43 homolog): (late embryonic stage, immunohistochemistry) PMID:23727833
- tgo (tango): (embryonic stage, RT-PCR) PMID:21213301
- tou (toutatis): (third instar larval stage, in situ reporter)
- trx (trithorax): (third instar larval stage, in situ reporter)
- tutl (turtle): (embryonic stage 13, RNA in situ) PMID:19686588; (embryonic stage 14, RNA in situ) PMID:19686588
- Uba5 (Ubiquitin-like activating enzyme 5): (third instar larval stage, in situ reporter) PMID:38079206
- uzip (unzipped): (third instar larval stage, in situ reporter) PMID:32285519

Further genes annotated to more specific terms (178):
CG6126, nebu, vir-1, fabp, LanA, ptc, dbo, CG3168, Ilp2, nerfin-1, sog, RabX4, Rab3, mirr, MFS3, salm, Mdr65, Tsp42Ee, bdl, Dr, Rab6, Mmp1, eg, mab-21, Sulf1,
gcm2, SPARC, hkb, H15, apt, Gli, stj, Ptp4E, CG15117, Dg, CG13248, Mnt, wg, Jhbp1, Akap200, Rab10, rau, Prosap, Rab5, CG45075, ct, RabX1, Ncc69, bnb, CG30116,
aos, Rab35, CG31145, egr, Ald1, gb, gce, alphaSnap, shop, mfas, Pura, CG6225, Rab9, pnt, CG5080, rumpel, CG11902, CG32354, naz, NetA, hid, HGTX, fkh, Tret1-1, Gp150,
Cont, NimC4, axo, sty, nemy, CG2310, Ect3, Rab14, Rab1, wry, Rab4, sdk, alrm, hebe, dlp, AhcyL1, path, daw, D, ftz, CG31676, myo, Rab39, kon, mir-8,
zyd, Lpin, CG11426, DIP-gamma, htl, Gabat, sim, CG18417, slp2, fz3, Pvf3, TP53INP, Cad74A, slim, Rab19, Stam, RabX6, Hsp27, Rab30, pod1, DIP-alpha, en, nvy, bero, wrapper,
CG5149, Manf, bi, CG6044, Ntan1, l(1)sc, yki, Dll, lig, Rab18, Got1, cas, pros, spin, CASK, wech, svp, Tsp2A, Rab2, LanB2, Octbeta1R, CG4829, lama, stai, eEF1alpha1,
CG10359, knrl, Con, nrv2, Nagk, ringer, Lac, Rab11, sli, CenB1A, Rab7, nrv1, pain, jus, drl, Rab8, Nrg, Bsg, Eaat1, LanB1, Gs2, Mes2, PyK, Rab23, zfh2,
Gdi, zfh1, Kr-h1

Structure: larval glial cell
Glial cell of the late embryo/larva.
Identifier: FBbt:00001251
Synonyms: embryonic/larval glial cell
Parent terms: is a glial cell; part of larval nervous system
Child terms with annotated genes: larval neuropil glial cell (109); embryonic/larval lateral glial cell (99); larval surface glial cell (89); larval PNS glial cell (48); glial cell of eye-antennal disc (14)
